# regulation of translational initiation in response to stress (GO:0043558)

Organism: Mus musculus
Source: miEAA, GO Annotations indirect mature

microRNAs (22):
mmu-miR-1839-5p, mmu-miR-466m-3p, mmu-miR-329-3p, mmu-miR-297b-5p, mmu-miR-297a-5p, mmu-miR-331-5p, mmu-miR-466a-5p, mmu-miR-297c-5p, mmu-miR-466f-3p, mmu-miR-466e-5p, mmu-miR-466p-5p, mmu-miR-410-3p, mmu-miR-196b-5p, mmu-miR-1187, mmu-miR-196a-5p, mmu-miR-669f-3p, mmu-miR-466i-3p, mmu-miR-344e-3p, mmu-miR-344d-3p, mmu-miR-362-3p, mmu-miR-466o-3p, mmu-miR-467f
